Rhinorrhea
Homo sapiens, DisGeNET, all sources

UMLS: C1260880
Class: Sign or Symptom

Score 0.3 or more (1):
- RSPH4A (radial spoke head component 4A)

Score 0.1 to 0.3 (5):
- SCN9A (sodium voltage-gated channel alpha subunit 9)
- SDHD (succinate dehydrogenase complex subunit D)
- DNAH1 (dynein axonemal heavy chain 1)
- ODAD1 (outer dynein arm docking complex subunit 1)
- LRRC56 (leucine rich repeat containing 56)

Score below 0.1, mostly text-mined (13):
- CXCL8 (C-X-C motif chemokine ligand 8)
- ACHE (acetylcholinesterase (Yt blood group))
- CRP (C-reactive protein)
- CSF2 (colony stimulating factor 2)
- IGF1 (insulin like growth factor 1)
- IL17A (interleukin 17A)
- LAMC2 (laminin subunit gamma 2)
- MAPT (microtubule associated protein tau)
- PLAT (plasminogen activator, tissue type)
- PLAU (plasminogen activator, urokinase)
- VEGFA (vascular endothelial growth factor A)
- PART1 (prostate androgen-regulated transcript 1)
- IL22 (interleukin 22)
